# Liver-plasma cell

Organism: Homo sapiens
Source: Harmonizome dataset Tabula Sapiens Gene-Cell Associations
Set type: cell type
Association: gene-cell type associations by differential expression of gene across cell types
Measurement: gene expression by RNA-seq

plasma cell from liver associated with CL_0000786 (Tabula Sapiens)

Genes (100):
- TTN (titin)
- PRPS2 (phosphoribosyl pyrophosphate synthetase 2)
- ENO3 (enolase 3)
- TPM1 (tropomyosin 1)
- HBA2 (hemoglobin subunit alpha 2)
- HBA1 (hemoglobin subunit alpha 1)
- EHHADH (enoyl-CoA hydratase and 3-hydroxyacyl CoA dehydrogenase)
- LAMP3 (lysosome associated membrane protein 3)
- KHK (ketohexokinase)
- AGMAT (agmatinase (putative))
- ALDH8A1 (aldehyde dehydrogenase 8 family member A1)
- CYP2E1 (cytochrome P450 family 2 subfamily E member 1)
- CSTB (cystatin B)
- TXNDC5 (thioredoxin domain containing 5)
- C8G (complement C8 gamma chain)
- APOA1 (apolipoprotein A1)
- GATM (glycine amidinotransferase)
- CPS1 (carbamoyl-phosphate synthase 1)
- SLC22A1 (solute carrier family 22 member 1)
- TMEM38A (transmembrane protein 38A)
- PBLD (phenazine biosynthesis like protein domain containing)
- APOC1 (apolipoprotein C1)
- SLC25A4 (solute carrier family 25 member 4)
- COL11A2 (collagen type XI alpha 2 chain)
- LAPTM4B (lysosomal protein transmembrane 4 beta)
- ACP5 (acid phosphatase 5, tartrate resistant)
- MLLT11 (MLLT11 transcription factor 7 cofactor)
- GSTM3 (glutathione S-transferase mu 3)
- MACROD2 (mono-ADP ribosylhydrolase 2)
- HPX (hemopexin)
- EMC10 (ER membrane protein complex subunit 10)
- AKR1B1 (aldo-keto reductase family 1 member B)
- PFKP (phosphofructokinase, platelet)
- ALDOB (aldolase, fructose-bisphosphate B)
- LPCAT1 (lysophosphatidylcholine acyltransferase 1)
- MZB1 (marginal zone B and B1 cell specific protein)
- CMBL (carboxymethylenebutenolidase homolog)
- LRRK2 (leucine rich repeat kinase 2)
- BHMT2 (betaine--homocysteine S-methyltransferase 2)
- CRYL1 (crystallin lambda 1)
- TFR2 (transferrin receptor 2)
- GCHFR (GTP cyclohydrolase I feedback regulator)
- NKX3-1 (NK3 homeobox 1)
- ISYNA1 (inositol-3-phosphate synthase 1)
- FADS2 (fatty acid desaturase 2)
- SPINK1 (serine peptidase inhibitor Kazal type 1)
- FDX1 (ferredoxin 1)
- ITGA8 (integrin subunit alpha 8)
- ORM1 (orosomucoid 1)
- SERPINC1 (serpin family C member 1)
- AMACR (alpha-methylacyl-CoA racemase)
- HOPX (HOP homeobox)
- APOB (apolipoprotein B)
- ALDH4A1 (aldehyde dehydrogenase 4 family member A1)
- MDH1 (malate dehydrogenase 1)
- FN1 (fibronectin 1)
- PSAT1 (phosphoserine aminotransferase 1)
- PLG (plasminogen)
- SLC13A5 (solute carrier family 13 member 5)
- C5 (complement C5)
- SC5D (sterol-C5-desaturase)
- MASP2 (MBL associated serine protease 2)
- DPYS (dihydropyrimidinase)
- DENND5B (DENN domain containing 5B)
- CFHR2 (complement factor H related 2)
- ALB (albumin)
- APOF (apolipoprotein F)
- MYH11 (myosin heavy chain 11)
- UGT2B7 (UDP glucuronosyltransferase family 2 member B7)
- C4BPA (complement component 4 binding protein alpha)
- DERL3 (derlin 3)
- PDLIM5 (PDZ and LIM domain 5)
- GLYATL1 (glycine-N-acyltransferase like 1)
- CYP2C8 (cytochrome P450 family 2 subfamily C member 8)
- SHMT1 (serine hydroxymethyltransferase 1)
- CFHR3 (complement factor H related 3)
- DEFB1 (defensin beta 1)
- QPRT (quinolinate phosphoribosyltransferase)
- HSD17B6 (hydroxysteroid 17-beta dehydrogenase 6)
- CCDC28B (coiled-coil domain containing 28B)
- RDH16 (retinol dehydrogenase 16)
- MFAP3L (microfibril associated protein 3 like)
- SLC38A4 (solute carrier family 38 member 4)
- FGL1 (fibrinogen like 1)
- BAAT (bile acid-CoA:amino acid N-acyltransferase)
- FASN (fatty acid synthase)
- TDO2 (tryptophan 2,3-dioxygenase)
- ORM2 (orosomucoid 2)
- FTL (ferritin light chain)
- ITIH1 (inter-alpha-trypsin inhibitor heavy chain 1)
- MT1G (metallothionein 1G)
- HPD (4-hydroxyphenylpyruvate dioxygenase)
- SULT2A1 (sulfotransferase family 2A member 1)
- PROC (protein C, inactivator of coagulation factors Va and VIIIa)
- APOE (apolipoprotein E)
- PON1 (paraoxonase 1)
- HAMP (hepcidin antimicrobial peptide)
- SEC61A2 (SEC61 translocon subunit alpha 2)
- SERPINA1 (serpin family A member 1)
- SUCLG1 (succinate-CoA ligase GDP/ADP-forming subunit alpha)
